microRNA set: ACOT13
Species: Homo sapiens
Database: miEAA, NPInter mature

microRNAs (17):
hsa-miR-125a-3p, hsa-miR-125b-1-3p, hsa-miR-186-3p, hsa-miR-193b-3p, hsa-miR-26b-3p, hsa-miR-29b-2-5p, hsa-miR-3133, hsa-miR-3163, hsa-miR-4273, hsa-miR-4319, hsa-miR-520f-3p, hsa-miR-548g-3p, hsa-miR-629-3p, hsa-miR-664a-3p, hsa-miR-670-3p, hsa-miR-9-3p, hsa-miR-92a-1-5p
